Organism: Bos taurus
Source: Gene Ontology annotations
Aspect: molecular function
Evidence codes: IBA biological aspect of ancestor; IEA electronic annotation; ISS sequence or structural similarity

Genes annotated directly (6):
- ING1 (inhibitor of growth family member 1): enables, IBA
- ING2 (inhibitor of growth family member 2): enables, IBA
- ING3 (inhibitor of growth family member 3): enables, IBA; IEA
- ING4 (inhibitor of growth family member 4): enables, IBA; IEA
- SPIN1 (spindlin 1): enables, IBA
- SPIN2 (spindlin family, member 2): enables, ISS; IBA

Genes annotated directly: enables, IEA (8):
- CHD8 (chromodomain helicase DNA binding protein 8)
- CXXC1 (CXXC finger protein 1)
- KMT2E (lysine methyltransferase 2E (inactive))
- PHF1 (PHD finger protein 1)
- RAG2 (recombination activating 2)
- TAF3 (TATA-box binding protein associated factor 3)
- ZCWPW1 (zinc finger CW-type and PWWP domain containing 1)
- ZCWPW2 (zinc finger CW-type and PWWP domain containing 2)

GO term: histone H3K4me3 reader activity
A histone reader that recognizes a histone H3 trimethylated at lysine 4.
Identifier: GO:0140002
Parent terms: is a histone H3 reader activity
